Organism: Rattus norvegicus
Source: Gene Ontology annotations
Aspect: biological process
Evidence codes: IBA biological aspect of ancestor; IEA electronic annotation; ISO sequence orthology; ISS sequence or structural similarity

Genes annotated directly (5):
- Pycr2 (pyrroline-5-carboxylate reductase 2): involved in, IEA; ISS; IBA; ISO
- Pycr1 (pyrroline-5-carboxylate reductase 1): involved in, IEA; ISO
- Aldh18a1 (aldehyde dehydrogenase 18 family, member A1): involved in, IEA; ISO
- Pycr3 (pyrroline-5-carboxylate reductase 3): involved in, IEA; ISS; IBA; ISO
- Oat (ornithine aminotransferase): involved in, IEA

GO term: L-proline biosynthetic process
The chemical reactions and pathways resulting in the formation of L-proline, an L-enantiomer of a chiral, cyclic, nonessential alpha-amino acid found in peptide linkage in proteins.
Identifier: GO:0055129
Parent terms: is a L-proline metabolic process; is a glutamate family amino acid biosynthetic process
